Disease: T-cell acute lymphoblastic leukemia
Species: Xenopus laevis
Database: Alliance of Genome Resources disease annotations
Description: An acute lymphoblastic leukemia that is characterized by too many T-cell lymphoblasts found in the bone marrow and blood.
Identifier: DOID:5603
Synonyms: acute T-cell leukemia; acute T-cell leukemias; acute T-lymphocytic leukemia; acute T-lymphocytic leukemias; Early T cell progenitor acute lymphoblastic leukemia; MYB-RELATED CONDITION
Parent terms: is a T-cell non-Hodgkin lymphoma; is a acute lymphoblastic leukemia
Child terms with annotated genes: adult T-cell leukemia/lymphoma (15); T-cell prolymphocytic leukemia (1)
Evidence codes: IEA electronic annotation

Associated genes (16):
- akr1c3.L (aldo-keto reductase family 1, member C3 L homeolog): implicated via orthology, IEA based on AKR1C3 (Hsa)
- cxcr4.L (C-X-C motif chemokine receptor 4 L homeolog): implicated via orthology, IEA based on CXCR4 (Hsa)
- cxcr4.S (C-X-C motif chemokine receptor 4 S homeolog): implicated via orthology, IEA based on CXCR4 (Hsa)
- dnmt3a.L (DNA (cytosine-5-)-methyltransferase 3 alpha L homeolog): implicated via orthology, IEA based on DNMT3A (Hsa)
- dnmt3a.S (DNA (cytosine-5-)-methyltransferase 3 alpha S homeolog): implicated via orthology, IEA based on DNMT3A (Hsa)
- jak1.L (Janus kinase 1 (a protein tyrosine kinase) L homeolog): implicated via orthology, IEA based on JAK1 (Hsa)
- jak1.S (Janus kinase 1 (a protein tyrosine kinase) S homeolog): implicated via orthology, IEA based on JAK1 (Hsa)
- jak3.L (Janus kinase 3 (a protein tyrosine kinase, leukocyte) L homeolog): implicated via orthology, IEA based on JAK3 (Hsa)
- lyl1.L (lymphoblastic leukemia associated hematopoiesis regulator 1 L homeolog): implicated via orthology, IEA based on LYL1 (Hsa)
- lyl1.S (lymphoblastic leukemia associated hematopoiesis regulator 1 S homeolog): implicated via orthology, IEA based on LYL1 (Hsa)
- pdgfra.L (platelet derived growth factor receptor alpha L homeolog): implicated via orthology, IEA based on PDGFRA (Hsa)
- pdgfra.S (platelet derived growth factor receptor alpha S homeolog): implicated via orthology, IEA based on PDGFRA (Hsa)
- rpl11.L (ribosomal protein L11 L homeolog): implicated via orthology, IEA based on RPL11 (Hsa)
- rpl11.S (ribosomal protein L11 S homeolog): implicated via orthology, IEA based on RPL11 (Hsa)
- rpl5.L (ribosomal protein L5 L homeolog): implicated via orthology, IEA based on RPL5 (Hsa)
- rpl5.S (ribosomal protein L5 S homeolog): implicated via orthology, IEA based on RPL5 (Hsa)

Further genes annotated to more specific terms (14):
fas.S foxp3.L foxp3.S il10.L il10.S il6.L il6.S myb.L myb.S notch1.L notch1.S tal2.S tlx1.L tlx1.S
